Organism: Rattus norvegicus
Source: Gene Ontology annotations
Aspect: biological process
Evidence codes: IEA electronic annotation; IMP mutant phenotype; ISO sequence orthology

Genes annotated directly (2):
- Mtor (mechanistic target of rapamycin kinase): involved in, IMP PMID:23470307
- Mymk (myomaker, myoblast fusion factor): involved in, IEA; ISO

GO term: positive regulation of skeletal muscle hypertrophy
Any process that activates or increases the frequency, rate or extent of skeletal muscle hypertrophy.
Identifier: GO:1904206
Synonyms: up regulation of skeletal muscle hypertrophy; up-regulation of skeletal muscle hypertrophy; upregulation of skeletal muscle hypertrophy
Parent terms: is a positive regulation of muscle hypertrophy; is a positive regulation of muscle adaptation; is a regulation of skeletal muscle hypertrophy
Regulates: positively regulates skeletal muscle hypertrophy
